Organism: Rattus norvegicus
Source: Rat Genome Database disease ontology annotations
Evidence codes: ISO sequence orthology

Genes annotated directly (3):
- Bap1 (BRCA1 associated deubiquitinase 1): ISO from ClinVar PMID:25741868
- Ctnna1 (catenin alpha 1): ISO from ClinVar PMID:25741868
- Notch3 (notch receptor 3): ISO from ClinVar PMID:25394726

Disease: Fused Teeth
Two teeth united during development by the union of their tooth germs; the teeth may be joined by the enamel of their crowns, by their root dentin, or by both.
Identifier: DOID:9004692
Synonyms: Double Tooth; Fused Mandibular Incisor; Fused Mandibular Incisors
Parent terms: is a Tooth Abnormalities
